Organism: Homo sapiens
Source: ChEA3 tissue library, retina
Content: genes co-expressed with the factor in samples of this tissue

Co-expressed genes (300):
N4BP2, CNTRL, CHD1, SPAST, PDS5B, ZNF678, ZSCAN23, RBBP4, TMEM170B, RBM12B, ZMYM2, GPATCH2, PTBP2, HNRNPU, NSUN6, SUV39H2, KLHL23, TPR, ACVR2B, PAPOLG, MTF2, RIF1, MTCL3, RFX3, PMS1,
SP3, LCORL, PBRM1, KIAA1586, TRIM33, MPHOSPH9, CCNT2, ZNF451, NAA16, BDP1, CPSF6, AKT3, PHF14, ZNF141, BCL11A, TET3, CEP170, FOXN2, DCAF16, ZSCAN12, CENPC, NHLRC2, UBR5, RNF2, GUF1,
NFXL1, ENAH, NDUFAF7, AC092835.2, CEP97, KIAA1958, RC3H2, CEP78, CREB1, TTC21B, SNAPC3, NR2C2, CEP290, ZBTB10, FAM117B, CEP85L, PGAP1, CAND1, ADGRB3, CCDC138, TBL1XR1, MTX3, YTHDC2, SMARCAD1, RP3-403A15.5,
THUMPD2, TNKS, CHD7, PDE7A, NSD3, NCBP1, NSD1, PANK3, DHX9, PHF20L1, SRSF12, TGFBR1, PHIP, XRN1, MATR3, BMS1P2, STXBP5L, IPO9, TUT4, ATM, MAP3K4, ZNF852, ZNF638, PCF11, NSD2,
NVL, RC3H1, ANKRD26, ZNF138, PUM2, ARL5B, EMSY, INTS7, U2SURP, CCNJ, PKN2, KDM5A, CDH12P2, PLCL2, HAUS3, ZNF107, TTLL7, FAM184A, RCOR3, SLCO5A1, ZNF184, ALG10, PSPC1, FANCL, XRCC5,
ZNF718, SASS6, ZNF518A, FUT9, LRP6, SMARCA5, INTS8, NIPBL, ATF7IP, DENND1B, SKIL, CEP295, TRIM24, ZNF197, ERCC6L2, RP11-33B1.1, WRN, SECISBP2, BICD1, PCDHA3, ZNF670, MED13L, KALRN, BTAF1, ATAD2B,
GRIP1, SREK1, CRACD, WDR27, CEP350, PURG, SACS, POU2F1, MSL2, NUP153, TRDMT1, MAPK8, EPC2, CEP83, ANKRD36C, SOS2, ANGEL2, DPY19L2, RASGEF1B, SRSF10, NKTR, MON2, MSH6, STAG1, CNTLN,
PLEKHA8, USP49, TCERG1, ZNF732, WDFY3, CDKAL1, DST, PDS5A, RAB39A, RANBP2, RP11-1023L17.1, XPO1, ZSCAN12P1, USP34, DNA2, ZNF292, BCLAF1, ZDHHC21, TAF1A, SLC38A9, MLLT10, CELSR3, LARP1B, SLC4A8, MSH2,
NUP58, INO80D, POLR3A, GCFC2, GSTCD, DCP2, CASD1, ARID1B, ZGRF1, RGS17, CROCCP3, ZBTB41, PCM1, FUBP1, ZBTB37, ZNF250, TPP2, WDR33, EML4, KRIT1, GUCY1A2, CAVIN4, FANCM, MED23, DPY19L2P1,
ACVR2A, PUM1, ZNF644, CCDC88A, MACROH2A1, TOP2B, CDC7, MAGI1, DHX36, PRP4K, FANCC, INSM2, STOX2, WDCP, ZNF518B, ITGB3BP, TOPBP1, DHX57, PCNX4, FARP1, TRIM13, TUBA5P, TAF5, ETNK1, DHX15,
KBTBD6, TAS2R64P, PGBD1, TRIM71, PAQR3, RNF144A, MEIS1, EZH2, RP11-488L18.4, CNOT6L, ANKRD20A2P, SKIDA1, RB1CC1, KCNS2, COP1, TMEFF1, DCLRE1C, TAS2R14, MAPKAPK5, DNMT3A, GREB1, TMPO, C9orf72, KRT18P6, SP4,
HELLS, MASP2, ARMC8, SFPQ, EGFEM1P, CCT6A2P, EDRF1, ANKRD10, ATL2, THSD7A, HLTF, ANKRD18EP, USP37, QSER1, AF131215.1, ZFP62, FZD3, PBX1, NRARP, SEMA6C, LBR, ZNF660, PAN3, SENP7, MAP1B

Transcription factor: LCOR (ligand dependent nuclear receptor corepressor)
